Organism: Mus musculus
Source: miEAA, GO Annotations indirect mature

microRNAs (27):
mmu-miR-466i-5p, mmu-miR-466j, mmu-miR-377-3p, mmu-miR-669j, mmu-miR-466k, mmu-miR-199b-3p, mmu-miR-1306-5p, mmu-miR-466d-5p, mmu-miR-297c-5p, mmu-miR-301b-3p, mmu-miR-297b-5p, mmu-miR-488-3p, mmu-miR-7b-5p, mmu-miR-466l-5p, mmu-miR-181a-5p, mmu-miR-471-3p, mmu-miR-542-3p, mmu-miR-466h-5p, mmu-miR-448-3p, mmu-miR-669m-5p, mmu-miR-3100-3p, mmu-miR-199a-3p, mmu-miR-669i, mmu-miR-466m-5p, mmu-miR-297a-5p,
mmu-miR-335-3p, mmu-miR-466n-5p

microRNA set: visual behavior (GO:0007632)
